Organism: Homo sapiens
Source: Harmonizome dataset DisGeNET Gene-Disease Associations
Set type: disease
Association: gene-disease associations curated from genetic association studies
Measurement: genetic association by data aggregation from genome-wide association and other genetic association studies

Genes (29):
ALB, BRAF, BRCA1, CD274, EDN1, EGFR, ERBB2, FGFR1, FOLH1, HAPLN1, KLK3, MAOA, MC1R, MMP13, MMP3, NOTCH3, NPEPPS, NRAS, PLAG1, PROS1, PSAT1, PSCA, RAB8A, SDC1, SPARC,
TNFRSF11B, TNFSF11, TP53, TYR

Gene set: Metastatic Malignant Neoplasm In The Viscera
Link: https://www.disgenet.org/browser/0/1/0/C4725861
